# PMC7299312-pgen.1008601.s017.xlsx-Normal DM DE association-Unnamed 2 DMPK

Organism: Homo sapiens
Source: Enrichr library Rummagene kinases
Set type: gene sets mined from supplementary tables of open-access papers
Resource: https://rummagene.com/

Genes (65):
- AGMO (alkylglycerol monooxygenase)
- ASB1 (ankyrin repeat and SOCS box containing 1)
- ATP11A (ATPase phospholipid transporting 11A)
- CEP128 (centrosomal protein 128)
- CHMP7 (charged multivesicular body protein 7)
- COL4A5 (collagen type IV alpha 5 chain)
- DLK1 (delta like non-canonical Notch ligand 1)
- ELF1 (E74 like ETS transcription factor 1)
- ESPNL (espin like)
- FAM24A (family with sequence similarity 24 member A)
- FAM24B (family with sequence similarity 24 member B)
- GASK1B (golgi associated kinase 1B)
- GKN1 (gastrokine 1)
- GRIK2 (glutamate ionotropic receptor kainate type subunit 2)
- HSD17B7 (hydroxysteroid 17-beta dehydrogenase 7)
- HTR2C (5-hydroxytryptamine receptor 2C)
- HTT (huntingtin)
- IL36B (interleukin 36 beta)
- IZUMO2 (IZUMO family member 2)
- KIAA1217 (KIAA1217)
- KIZ (kizuna centrosomal protein)
- KLHL14 (kelch like family member 14)
- LETMD1 (LETM1 domain containing 1)
- LIMA1 (LIM domain and actin binding 1)
- LONP2 (lon peptidase 2, peroxisomal)
- LZIC (leucine zipper and CTNNBIP1 domain containing)
- MACF1 (microtubule actin crosslinking factor 1)
- MACROD2 (mono-ADP ribosylhydrolase 2)
- MAN1A2 (mannosidase alpha class 1A member 2)
- MMP28 (matrix metallopeptidase 28)
- MROH8 (maestro heat like repeat family member 8)
- NAA15 (N-alpha-acetyltransferase 15, NatA auxiliary subunit)
- OR2L13 (olfactory receptor family 2 subfamily L member 13)
- PABIR3 (PABIR family member 3)
- PCDHGA1 (protocadherin gamma subfamily A, 1)
- PRKAA1 (protein kinase AMP-activated catalytic subunit alpha 1)
- PRKDC (protein kinase, DNA-activated, catalytic subunit)
- PRPF39 (pre-mRNA processing factor 39)
- PUM3 (pumilio RNA binding family member 3)
- RAP1GAP2 (RAP1 GTPase activating protein 2)
- RAP1GDS1 (Rap1 GTPase-GDP dissociation stimulator 1)
- RGS6 (regulator of G protein signaling 6)
- ROCK1 (Rho associated coiled-coil containing protein kinase 1)
- RTKN2 (rhotekin 2)
- RTN4 (reticulon 4)
- RYR2 (ryanodine receptor 2)
- SDHB (succinate dehydrogenase complex iron sulfur subunit B)
- SFI1 (SFI1 centrin binding protein)
- SHC2 (SHC adaptor protein 2)
- SLC9A2 (solute carrier family 9 member A2)
- SORBS2 (sorbin and SH3 domain containing 2)
- SPAG16 (sperm associated antigen 16)
- STXBP5L (syntaxin binding protein 5L)
- SULF1 (sulfatase 1)
- SYT14 (synaptotagmin 14)
- TMEM230 (transmembrane protein 230)
- TMTC1 (transmembrane O-mannosyltransferase targeting cadherins 1)
- TTF2 (transcription termination factor 2)
- TTLL7 (tubulin tyrosine ligase like 7)
- UBE2B (ubiquitin conjugating enzyme E2 B)
- VAV3 (vav guanine nucleotide exchange factor 3)
- VEPH1 (ventricular zone expressed PH domain containing 1)
- VWA3B (von Willebrand factor A domain containing 3B)
- ZBTB11 (zinc finger and BTB domain containing 11)
- ZW10 (zw10 kinetochore protein)

Study: PMC7299312
